# negative regulation of vitamin D biosynthetic process

Organism: Homo sapiens
Source: miEAA, miRPathDB GO Biological process mature

microRNAs (5):
- hsa-miR-138-5p
- hsa-miR-199a-5p
- hsa-miR-203a-3p
- hsa-miR-506-3p
- hsa-miR-9-5p
